Set: Myeloproliferative Neoplasm, Unclassifiable
Species: Homo sapiens
Database: Harmonizome dataset DisGeNET Gene-Disease Associations
Link: https://www.disgenet.org/browser/0/1/0/C1333046
Set type: disease
Association: gene-disease associations curated from genetic association studies
Measurement: genetic association by data aggregation from genome-wide association and other genetic association studies

Genes (8):
BCR CBL JAK2 NPM1 PDGFRB PRB1 SRSF2 TET2
